ITP diphosphatase activity
Macaca mulatta, Gene Ontology annotations

Catalysis of the reaction: ITP + H2O = IMP + H+ + diphosphate.

Identifier: GO:0036220
Synonyms: inosine-5'-triphosphate pyrophosphohydrolase activity; ITP pyrophosphatase activity
Parent terms: is a nucleoside triphosphate diphosphatase activity
Aspect: molecular function
Evidence codes: IBA biological aspect of ancestor; IEA electronic annotation

Genes annotated directly (1):
- ITPA (inosine triphosphatase): enables, IBA; IEA
